Organism: Homo sapiens
Source: Enrichr library NCI-60 Cancer Cell Lines
Set type: genes highly expressed in a cancer cell line relative to other lines
Resource: http://biogps.org/downloads/

Genes (259):
ADD1, NDP, QKI, RAP1A, MEG3, FAM76A, LIN7C, MIR22HG, RGS2, DLX2, CUL4A, ZFAND6, TANK, SEC24A, N4BP2L2, HFE, SUMO1, OSBPL8, TWF1, ATP6V1A, SLCO2A1, LUC7L2, ZNF480, WRN, PRKAR1A,
PIAS2, PRRX1, CXCL14, COPS2, IDO1, CCKAR, SAT1, MRC2, CBX3, GLIPR1, TCF12, UBE3A, BAG5, PTPRG, KRT10, TCEAL9, PGAP1, RASSF9, C1D, GPM6A, SMARCA2, ABCA1, MXRA5, BLTP1, COQ7,
DDO, ZMAT4, HS2ST1, DPYD, MBIP, NDUFB2, TRAPPC13, SERPINI1, ZHX3, SERINC1, PAM, TMX1, FAM13B, COXFA4, LAMTOR3, NOVA1, FGF5, ZNHIT1, YWHAQ, TOX, TMEM131, SCP2, FAT4, WDR25, CCDC102B,
CHMP5, CDH6, ZFX, RAB28, PTHLH, RBM22, PHTF2, PTN, CAPZB, AGK, MARK3, RANBP9, KANK2, WIF1, AMPD3, CLCC1, ARSJ, TCTN2, HSPA13, HNRNPH1, VSNL1, ABHD3, IFRD1, POT1, SOBP,
SAP30, UBE2W, SUCO, SSX2IP, TIPARP, STAG1, FOXG1, NDUFB7, DST, ZNF432, CROT, FUBP3, SS18, SRPK2, BGLAP, CDH9, HES1, SPATS2L, ZFYVE21, SNRK, MORF4L1, ZNF83, SLC1A3, SELENOF, KLHL2,
SSPN, FZD1, PLPPR4, PIK3R1, H2AZ2, SP2, PPP1R12A, ITM2B, S100PBP, LRRC15, EIF4E, ZBTB43, IFT22, TMEM100, TAF2, KLC1, ETV1, NCK1, SOS2, TIA1, MAFB, RIPOR2, LRP12, ANKRA2, SNHG14,
PHF14, MBNL1, NECTIN3, CDKN2C, EHBP1, CNIH3, ATG3, BMERB1, MILR1, PLXDC1, ATG4A, UPF3A, ZIC1, PHLDA1, DENND2A, TM2D1, PIN1P1, CLEC2B, PID1, TPR, SYNRG, UTRN, MEIS2, LMO3, STXBP3,
KCNJ15, FAP, PEX3, HIGD1A, RBM3, LAMP2, NTS, KRIT1, SIK2, PPFIBP1, ZNF226, CHRNA9, KCNE4, SF3B1, SERINC5, ANGPTL2, CDK17, SECISBP2L, OSBPL1A, CDC50A, ATP2C1, YES1, RNF11, ALAD, KLHL20,
WDR7, RPA1, RBM48, PPP1CB, FRZB, C6orf62, ZNF528, APC, SEC61G, ZNF43, PCDHGA10, SUN1, RBMS1, ADAM12, DAZAP2, NDFIP1, CEP104, MEF2A, RTN4, SSBP2, CDKN2A, SDHC, GULP1, FANCL, PCMT1,
RP2, ANXA2P1, MEX3C, ZEB1, CDH2, ATP2B1, DKK3, ZBTB20, PRIM2, TOB1, CYP2B6, KIAA0232, MALT1, ARL6IP1, ST8SIA5, ATXN1, STK17A, WLS, LGR4, EML1, DMXL1, POU3F2, AQP1, ELOC, NDUFB4,
IGFBP5, MAP3K7, EIF4G3, GPR15, MMP14, ANOS1, EID1, CAMSAP2, TUBA1A

Set: GM2345
